Disease: mucopolysaccharidosis Ih/s
Species: Xenopus tropicalis
Database: Alliance of Genome Resources disease annotations
Description: A mucopolysaccharidosis I characterized by an intermediate severity of symptoms including short stature, corneal clouding, joint stiffening, umbilical hernia, dysostosis multiplex, hepatosplenomegaly, and little to no intellectual dysfunction that has material basis in homozygous or compound heterozygous mutation in the IDUA gene on chromosome 4p16.3.
Identifier: DOID:0111389
Synonyms: MPS1H/S; MPS1-HS; MPSIH/S; mucopolysaccharidosis, MPS-I-H/S; Mucopolysaccharidosis type 1H/S; Mucopolysaccharidosis Type Ih S
Parent terms: is a autosomal recessive disease; is a mucopolysaccharidosis I
Evidence codes: IEA electronic annotation

Associated genes (1):
- idua (alpha-L-iduronidase): implicated via orthology, IEA based on IDUA (Hsa)
